porphyria cutanea tarda
Mus musculus, Rat Genome Database disease ontology annotations

An acute porphyria characterized by painful, blistering skin lesions that develop on sun-exposed skin.

Identifier: DOID:3132
Synonyms: PCT; UROD-RELATED DISORDER; UROPORPHYRINOGEN DECARBOXYLASE DEFICIENCY
Parent terms: is a acute porphyria; is a Hepatic Porphyrias
Child terms with annotated genes: Porphyria Cutanea Tarda, Type I (1)
Evidence codes: IMP mutant phenotype; ISO sequence orthology

Genes annotated directly (7):
- Alad (aminolevulinate, delta-, dehydratase): ISO PMID:8100994 | treatment, ISO PMID:526041
- Cpox (coproporphyrinogen oxidase): ISO from CTD PMID:11831056
- Cyp1a1 (cytochrome P450, family 1, subfamily a, polypeptide 1): ISO PMID:14714565
- Cyp1a2 (cytochrome P450, family 1, subfamily a, polypeptide 2): ISO from CTD PMID:11153915; ISO PMID:20957336
- Gstm1 (glutathione S-transferase, mu 1): susceptibility, ISO PMID:20957336
- Hfe (homeostatic iron regulator): IMP PMID:11134514; ISO from ClinVar PMID:11875012; ISO from CTD PMID:12622622; 1 more | susceptibility, ISO PMID:19001803
- Urod (uroporphyrinogen decarboxylase): ISO from OMIM; ISO from ClinVar PMID:11134514; ISO from CTD PMID:12030801; 3 more

Shown not to apply (1):
- Hfe : no association, ISO PMID:17137171
